Gene set: mantle zone of PHyB-P
Species: Mus musculus
Database: Enrichr library Allen Brain Atlas
Set type: genes expressed above or below the brain average in a brain structure
Resource: http://www.brain-map.org/

Up-regulated or higher (301):
Slamf1, Zcchc12, Pkp3, Dpysl5, Col11a1, Tmprss11a, Pdgfrb, Pla2g4c, Epm2aip1, Frg1, Smpd2, Tmem145, Usp29, Rnf41, Hdc, Col6a6, C6ORF211, Sdc2, Cmklr2, Serping1, Trappc5, Fgf21, Tnfrsf11b, Cd300e, Podxl2,
Msrb2, Acrv1, Fbxo10, Ctxn2, Cdhr2, Anks6, Plxdc2, Cd81, Asb9, Vwa1, Carmil3, Bsx, Srms, Nrp1, Plagl1, Ddx55, Otp, Myoz1, Apex2, Slc18a2, Tex22, Fah, Ace, Tnrc6a, Parvg,
C3ORF14, Tgfbr1, Lars2, Nrp2, Brca1, Tdrd7, Ankrd23, Phospho2, Mthfd2l, Exoc6, Fgf4, Slc5a12, Pitx2, Afm, Crip3, Isl2, Magel2, Ncam1, UGT1A4, Calcr, Hpx, Parp8, Arhgap6, Hgd, Galnt13,
Gpatch2, Kremen2, Dph2, Fkbp6, Hemgn, Nox4, Mynn, Rbm6, Fgfr3, Abca6, Cby3, B4galt4, Avpr1a, Tmem184b, Hdac11, Gpld1, Nlrc4, Plscr1, Hmgcs2, Sox11, Gpc3, Pla2g12a, Igf2, Wdr6, Tac1,
Pfdn5, Cish, Ppm1n, Scg2, Hoxb6, Itln1, Ryr3, Pcbd1, Masp2, Alppl2, Nupr1, Noxo1, Cartpt, Calcrl, C1ORF106, Bex4, Use1, Efcab5, Ccl22, Pcdh17, Sgcz, Nfil3, Mpo, Emp3, Pmch,
Cd180, Chrdl1, ZNF658, Cd86, G6pc1, Fgb, Ap2m1, Pcsk1n, Tmem183a, Dcn, D2hgdh, Wdr55, Ece2, F3, Pik3r4, Sema4g, C1ORF146, Nup155, Rpl12, Gzmk, Clic6, Get1, Slc5a9, Col4a1, Slc12a4,
Rimklb, Grtp1, Art4, Or52d1, Ifit2, Ccne2, Erp29, Gpr83, Arg1, Rbl1, Gemin4, Prss50, Slc5a11, Galns, Chst7, UGT2B28, C17ORF80, Slc6a3, Aadat, Prmt2, Tac2, Slc16a10, Alkbh3, Ccdc82, Kpna7,
Ubr4, Ints8, Adm, C2ORF49, Gpx3, Muc13, Kif18b, Lrch1, Sell, Oc90, Arl10, Mapkap1, Pou2f2, Myh7, Mylk, Ntm, Mbd6, Mtx2, Foxb1, C17ORF98, Il6ra, Mrgpre, Grm2, Nrsn1, Cacna2d1,
Meox1, Cnr2, Slc7a5, Adamts2, Dennd2b, Akr1b10, Pglyrp1, Tmem209, Crebzf, Mycbpap, Ebf3, Cdk18, Mpzl2, Tkt, Gnb2, Rnf135, Chrm5, Sema4a, Cldn7, Ntsr1, Ndrg2, Cd44, Zmym3, Mme, Nxph4,
Ghrhr, Gpc4, Nhlh2, Slc6a11, Wif1, Pla2r1, Edem1, Capn9, Fam161b, Eml6, Rfx7, Rbmx2, Thsd1, Rnase4, Tm4sf20, C16ORF52, Ydjc, Donson, Arhgap27, Me2, Baiap3, Gpr35, Frmpd2, Adcyap1, Pyy,
Wee2, Rcn1, Mcm3, Mogat2, Tbrg4, Cdk20, Fbp2, Traf3ip2, Clcc1, Cntn5, Dnajc16, Fgf3, Asb4, Lair1, Aatf, Zdbf2, Teddm1a, Il17f, Cd320, Hif1a, Mybpc2, Slc26a1, Abhd8, Selp, Lgals3,
Lrit2, AW554918, Pdilt, F2r, Tmprss11d, Gabrq, Fam76b, Rpl37a, Rfwd3, Itih3, Tmed4, Scamp4, Gsta3, Smad2, Il7r, Aida, Hoxd10, Scn7a, Hes7, Foxa1, Actl7b, C2, Or6s1, Lepr, Pam,
Dner

Down-regulated or lower (300):
Gp2 Pdcd5 Virma Ccdc87 Fam72a Ier5l Rnf4 Lrriq3 Prrg2 Glcci1 Dusp5 Ndufa8 Hoxd3 Wdfy2 Pdcd10 Mmp24 Npas3 Chm Tmem216 Uros Dnajc28 Angptl6 Bag5 Fem1c Trim10
C16ORF46 Ufm1 Aloxe3 Tmem238 Ankrd7 Phospho1 Mypop Pdcd2l Tti2 Abo Stk10 Plekhg4 Epn3 Wdr38 Sgcb Gpbar1 Ncapd3 Prss46 Entrep2 Nek3 Slc45a4 Mtdh H1f2 Ndufb6 Itpr2
Ddhd2 Taf1c Fktn Plaa Tmem41a Acsm5 Calhm6 Fitm2 Tyw1 Dsc1 Rbp2 Ulbp1 Skic2 Cc2d1b Tmem129 Map2k7 Barx1 Usp44 Asprv1 Krt75 Pacsin3 Asxl1 Srsf4 Ankrd12 ZNF688
Clcnka Wnk4 Tnnt2 Chpf Polr1e Cep76 Gramd1b Cd53 Slc38a9 Gins2 Tsen15 Slit3 Klhl4 Lgi1 Far2 Ncbp1 Rtp1 Neb Nudt19 Naa30 Adra1a Bfsp1 Cep295 Wdr44 Zfp367
Myf5 Peds1 Rab4b Gpr135 Septin2 Ift20 Foxi3 Ddx28 Zfp804a Qrich1 Rpf1 Wdr89 Lrrn4 Fbxl15 Dhx38 Duox1 Ormdl2 Slc25a37 Pkp2 C1ORF64 LOC100652824 Pcdhb6 Unc50 Spry3 Glyat
Poldip2 Pde10a Ybx2 Rad51c Star Trim8 Tent4a Exoc8 Lpar3 Cd8a Mrpl3 Fbxw7 Zfp770 Fam3b Zfand1 Pabpc1l Gstk1 Olfm4 Nploc4 Dimt1 Stard3 Upk3a Prkag1 Kcnab1 Med16
Cdk6 C3ORF20 Sctr Slc15a5 Haus3 Cnih4 Nox3 Rnf157 Or4d5 Dgke Dmxl1 Yod1 Zfp128 Gpatch1 Sertad2 Zfp474 KIAA1549L C14ORF169 Eif5b Tsen54 Mbip Gtf2a1 Ccdc91 Snip1 Otud7b
Kctd17 Sgcd Ndufb11 Skp2 Nup85 Rnaseh2b Ttll4 Polrmt Wdr7 Ak7 Bcl2l15 Foxk1 Klf13 Fgd4 Poli Zfp775 Jph1 LOC101928220 Dixdc1 Slc26a9 Arl13a Sgsh Jagn1 Isg20l2 Kif9
Eif1ax Nup188 Taf5l C18ORF8 Klf12 Pan2 Eid2 Klhdc1 Wscd2 Abhd6 Wdr76 Svopl Meis2 Diaph1 Wdr59 Grk6 Polh Khnyn Sec23ip Tprg1 Cdkn2a Ctnna2 Crebbp Msh3 Bcor
Dda1 A2ml1 Acvr1c Parp1 Tdp2 Rb1cc1 SIGLEC8 Ptcd3 Shisa6 Gemin8 Tmem170 C9ORF114 Pcdhb11 Hps6 Rad1 Gdnf Nit1 Ttc39b Togaram1 Lmnb1 Recql Hdx Nsmce3 Dph1 Kpna4
Ctr9 Slc29a2 Rft1 Foxi2 C19ORF18 Il18rap Srsf11 Mfap3l Dpm1 Taf3 Prkd1 Cfap53 Fut9 Rnf181 Ranbp3 Lzts1 Tfip11 Ccdc110 Atg14 Pgp Tbc1d30 Trim72 C14ORF80 Rp2 Rps19bp1
Lmtk2 Twist1 Cbl Nptx1 Smc1a Npm3 Tesc Otud4 Ppp4r4 PTPN20B Tpcn1 Scrn3 Acox3 Tmed5 Nat10 Vgll3 Mfrp Kdm5c Trpa1 Zar1 Zfp800 Wasf2 Pnpla5 Rab33b Gtpbp3
